# inflammatory response

Organism: Danio rerio
Source: Gene Ontology annotations
Aspect: biological process
Evidence codes: IBA biological aspect of ancestor; IEA electronic annotation; IGI genetic interaction; IMP mutant phenotype; ISS sequence or structural similarity

The immediate defensive reaction (by vertebrate tissue) to infection or injury caused by chemical or physical agents. The process is characterized by local vasodilation, extravasation of plasma into intercellular spaces and accumulation of white blood cells and macrophages.

Genes annotated directly (11):
- loxl3a (lysyl oxidase like 3a): involved in, ISS
- loxl3b (lysyl oxidase like 3b): involved in, ISS
- mpx (myeloid-specific peroxidase): acts upstream of or within, IMP PMID:25665803
- npc2.1 (NPC intracellular cholesterol transporter 2, tandem duplicate 1): acts upstream of or within, IMP PMID:33986646
- nrros (negative regulator of reactive oxygen species): involved in, ISS
- pycard (PYD and CARD domain containing): involved in, IEA; IBA
- sgk1 (serum/glucocorticoid regulated kinase 1): acts upstream of or within, IMP PMID:24431232
- tlr4al (toll-like receptor 4a, like): involved in, IBA; IEA
- tlr4ba (toll-like receptor 4b, duplicate a): involved in, IBA; IEA
- tlr4bb (toll-like receptor 4b, duplicate b): involved in, IBA; IEA
- uhrf1 (ubiquitin-like with PHD and ring finger domains 1): acts upstream of or within, IGI with ZFIN:ZDB-GENO-150617-6, ZFIN:ZDB-MRPHLNO-110621-1 PMID:25730872; IMP PMID:25730872

Genes annotated directly: involved in, IEA (17):
- chadla (chondroadherin like a)
- cxcr3.1 (C-X-C motif chemokine receptor 3, tandem duplicate 1)
- gbp3 (guanylate binding protein 3)
- gbp4 (guanylate binding protein 4)
- il17a/f1 (interleukin 17a/f1)
- il17d (interleukin 17d)
- il1b (interleukin 1, beta)
- nlrb5 (NOD-like receptor family B, member 5)
- nlrp3l (NACHT, LRR and PYD domains-containing protein 3-like)
- si:ch1073-406l10.2 (si:ch1073-406l10.2)
- si:ch211-66k16.27 (si:ch211-66k16.27)
- si:ch73-226l13.2 (si:ch73-226l13.2)
- tlr2 (toll-like receptor 2)
- traf3ip2a (TRAF3 interacting protein 2a)
- traf3ip2b (TRAF3 interacting protein 2b)
- traf3ip2l (TRAF3 interacting protein 2-like)
- zgc:153935 (zgc:153935)

Genes annotated directly: involved in, IBA (10):
- ptger3 (prostaglandin E receptor 3 (subtype EP3))
- si:ch211-112c15.8 (si:ch211-112c15.8)
- adam8b (ADAM metallopeptidase domain 8b)
- agr2 (anterior gradient 2)
- cd44b (CD44 molecule (IN blood group) b)
- cd44a (CD44 molecule (IN blood group) a)
- si:dkey-10c21.1 (si:dkey-10c21.1)
- cxcl8a (C-X-C motif chemokine ligand 8a)
- ggt5a (gamma-glutamyltransferase 5a)
- cxcl8b.1 (C-X-C motif chemokine ligand 8b, tandem duplicate 1)

Further genes annotated to more specific terms (23):
- ahsga (alpha 2-HS glycoprotein a)
- alox5a (arachidonate 5-lipoxygenase a)
- apom (apolipoprotein M)
- caspa (caspase a)
- caspb (caspase b)
- cdk9 (cyclin dependent kinase 9)
- cntf (ciliary neurotrophic factor)
- duox (dual oxidase)
- epm2a (EPM2A glucan phosphatase, laforin)
- gsdmea (gasdermin Ea)
- il4r.1 (interleukin 4 receptor, tandem duplicate 1)
- il4r.2 (interleukin 4 receptor, tandem duplicate 2)
- myd88 (MYD88 innate immune signal transduction adaptor)
- ninj1 (ninjurin 1)
- nlrp3 (NLR family pyrin domain containing 3)
- nsmaf (neutral sphingomyelinase (N-SMase) activation associated factor)
- ntrk1 (neurotrophic tyrosine kinase, receptor, type 1)
- pla2g4aa (phospholipase A2, group IVAa (cytosolic, calcium-dependent))
- rsad2 (radical S-adenosyl methionine domain containing 2)
- saa (serum amyloid A)
- sgsh (N-sulfoglucosamine sulfohydrolase (sulfamidase))
- stat6 (signal transducer and activator of transcription 6, interleukin-4 induced)
- utp25 (UTP25 small subunit processor component)

Identifier: GO:0006954
Parent terms: is a defense response
Child terms with annotated genes: leukocyte activation involved in inflammatory response (1); inflammatory response to antigenic stimulus (1); leukocyte migration involved in inflammatory response (5); acute inflammatory response (3); production of molecular mediator involved in inflammatory response (2); chronic inflammatory response (1); pyroptotic inflammatory response (4); inflammatory response to wounding (8); inflammasome-mediated signaling pathway (1); neuroinflammatory response (3)
